# regulatory ncRNA-mediated gene silencing

Organism: Homo sapiens
Source: Harmonizome dataset GO Biological Process Annotations 2025
Set type: biological process
Association: gene-biological process associations from curated gene annotations
Measurement: association by literature curation

Genes (38):
ADAR, AGO1, AGO2, AGO3, AGO4, ARB2A, CELF1, CNOT7, COLEC12, DHX9, DICER1, DNMT3A, EXD1, EZH2, FKBP6, HELZ, HELZ2, HNRNPK, HNRNPU, MAEL, MOV10, MOV10L1, NCBP1, NCBP2, NCBP3,
NRDE2, PABPC1, PIWIL1, PIWIL2, PIWIL3, PIWIL4, PRKRA, RBM15, SND1, TARBP2, TNRC6B, TSNAX, ZNFX1

Link: http://amigo.geneontology.org/amigo/term/GO:0031047
